BHLHE40 (basic helix-loop-helix family member e40) (part 6 of 6)
Homo sapiens, GTRD 20.06

Method: at least one ChIP-seq meta-cluster of the factor in the promoter, -1000 to +100 bp from the transcription start site

Bound genes, continued:
SLC22A3, SLC22A31, SLC22A4, SLC22A5, SLC23A1, SLC23A2, SLC24A1, SLC24A4, SLC24A5, SLC25A10, SLC25A11, SLC25A12, SLC25A13, SLC25A15, SLC25A16, SLC25A19, SLC25A2, SLC25A20, SLC25A22, SLC25A23, SLC25A24, SLC25A25, SLC25A26, SLC25A28, SLC25A29,
SLC25A3, SLC25A30, SLC25A31, SLC25A32, SLC25A33, SLC25A35, SLC25A36, SLC25A37, SLC25A38, SLC25A39, SLC25A39P2, SLC25A3P1, SLC25A4, SLC25A40, SLC25A43, SLC25A44, SLC25A45, SLC25A46, SLC25A5, SLC25A5-AS1, SLC25A51, SLC25A53, SLC25A5P1, SLC25A6P4, SLC26A10P,
SLC26A11, SLC26A2, SLC26A4, SLC26A6, SLC27A1, SLC27A2, SLC27A4, SLC27A5, SLC28A2-AS1, SLC29A1, SLC29A2, SLC29A3, SLC2A1, SLC2A1-DT, SLC2A11, SLC2A13, SLC2A4RG, SLC2A5, SLC2A6, SLC2A7, SLC2A8, SLC2A9, SLC30A1, SLC30A10, SLC30A3,
SLC30A4, SLC30A5, SLC30A6, SLC30A6-DT, SLC30A9, SLC31A1, SLC31A2, SLC33A1, SLC33A2, SLC34A1, SLC34A3, SLC35A1, SLC35A2, SLC35A3, SLC35A4, SLC35A5, SLC35B2, SLC35B3, SLC35C1, SLC35D4, SLC35E1, SLC35E2B, SLC35E3, SLC35E4, SLC35F2,
SLC35F6, SLC35G1, SLC35G5, SLC35H1, SLC36A1, SLC36A3, SLC36A4, SLC37A1, SLC37A2, SLC37A3, SLC37A4, SLC38A1, SLC38A10, SLC38A12, SLC38A2, SLC38A2-AS1, SLC38A4-AS1, SLC38A5, SLC38A6, SLC38A7, SLC38A8, SLC38A9, SLC39A1, SLC39A10, SLC39A11,
SLC39A12-AS1, SLC39A13, SLC39A13-AS1, SLC39A14, SLC39A3, SLC39A6, SLC39A7, SLC39A8, SLC3A2, SLC40A1, SLC41A1, SLC41A2, SLC41A3, SLC41A3-AS1, SLC43A1, SLC43A3, SLC44A1, SLC44A2, SLC44A3-AS1, SLC45A1, SLC45A2, SLC45A3, SLC45A4, SLC46A1, SLC46A3,
SLC48A1, SLC49A3, SLC49A4, SLC4A10, SLC4A11, SLC4A1AP, SLC4A2, SLC4A4, SLC4A5, SLC4A7, SLC4A8, SLC50A1, SLC51A, SLC51B, SLC52A2, SLC5A10, SLC5A2, SLC5A3, SLC5A6, SLC60A1, SLC60A2, SLC60A2-DT, SLC61A1, SLC66A1, SLC66A2,
SLC66A3, SLC67A1, SLC68A1, SLC6A12, SLC6A15, SLC6A17, SLC6A4, SLC6A6, SLC6A8, SLC6A9, SLC71A1, SLC71A2, SLC75A1, SLC7A1, SLC7A11, SLC7A2, SLC7A5, SLC7A5P1, SLC7A6, SLC7A6OS, SLC7A7, SLC7A8, SLC8A2, SLC8B1, SLC9A1,
SLC9A2, SLC9A3-OT1, SLC9A5, SLC9A6, SLC9A7, SLC9A8, SLC9A9, SLC9B1, SLC9B2, SLC9D1, SLCO1A2, SLCO2B1, SLCO3A1, SLCO4C1, SLCO5A1, SLCO5A1-AS1, SLCO6A1, SLEAR, SLF2, SLFN12, SLFN12L, SLFN13, SLFN5, SLIRP, SLK,
SLMAP, SLTM, SLU7, SLX4, SLX4IP, SLX9, SMAD1, SMAD2, SMAD3, SMAD4, SMAD5, SMAD6, SMAD7, SMAD9, SMAGP, SMAP1, SMAP2, SMARCA2, SMARCA4, SMARCA5, SMARCAD1, SMARCAD1-DT, SMARCAL1, SMARCC1, SMARCC2,
SMARCD1, SMARCD2, SMARCD3, SMC1A, SMC3, SMC6, SMCHD1, SMCO4, SMCR8, SMDT1, SMG1, SMG1P1, SMG1P3, SMG1P4, SMG1P5, SMG6, SMG7, SMG7-AS1, SMG8, SMG9, SMIM1, SMIM10, SMIM10L2A, SMIM12, SMIM13,
SMIM14, SMIM14-DT, SMIM15, SMIM15P2, SMIM19, SMIM2-AS1, SMIM29, SMIM30, SMIM43, SMIM7, SMKR1, SMNDC1, SMOX, SMPD1, SMPD2, SMPD4, SMPD4P1, SMPDL3A, SMS, SMTN, SMU1, SMUG1, SMURF1, SMURF2, SMYD2,
SMYD3, SMYD4, SMYD5, SNAI1, SNAI2, SNAI3, SNAI3-AS1, SNAP23, SNAP25, SNAP25-AS1, SNAP29, SNAP47, SNAPC1, SNAPC2, SNAPC3, SNAPC4, SNAPC5, SNAPIN, SNCAIP-AS3, SNCB, SNCG, SND1, SNF8, SNHG1, SNHG10,
SNHG11, SNHG12, SNHG15, SNHG16, SNHG17, SNHG19, SNHG20, SNHG21, SNHG25, SNHG26, SNHG29, SNHG3, SNHG31, SNHG32, SNHG33, SNHG4, SNHG5, SNHG7, SNIP1, SNN, SNORA13, SNORA16A, SNORA17A, SNORA17B, SNORA21,
SNORA26, SNORA37, SNORA38, SNORA48, SNORA50C, SNORA69, SNORA70B, SNORA78, SNORA80D, SNORA9, SNORC, SNORD101, SNORD104, SNORD114-28, SNORD114-5, SNORD116-8, SNORD118, SNORD12C, SNORD15A, SNORD1A, SNORD1B, SNORD25, SNORD26, SNORD35B, SNORD37,
SNORD3J, SNORD42B, SNORD43, SNORD46, SNORD48, SNORD50B, SNORD52, SNORD54, SNORD55, SNORD59A, SNORD60, SNORD72, SNORD93, SNORD95, SNRK, SNRNP200, SNRNP35, SNRNP48, SNRNP70, SNRPA, SNRPA1, SNRPA1-DT, SNRPB, SNRPB2, SNRPC,
SNRPD1, SNRPD2, SNRPD3, SNRPE, SNRPF, SNRPF-DT, SNRPG, SNRPGP20, SNRPN, SNTB1, SNTB2, SNTG1, SNU13, SNUPN, SNURF, SNX1, SNX10, SNX11, SNX12, SNX13, SNX14, SNX16, SNX17, SNX18, SNX19,
SNX2, SNX21, SNX24, SNX25, SNX25P1, SNX27, SNX29, SNX3, SNX30, SNX30-DT, SNX32, SNX33, SNX4, SNX5, SNX8, SNX9, SNX9-AS1, SOAT1, SOCS1, SOCS2, SOCS2-AS1, SOCS3, SOCS3-DT, SOCS4, SOCS5,
SOCS6, SOCS7, SOD1, SOD2, SOHLH1, SOHLH2, SON, SORBS1, SORBS2-AS1, SORBS3, SORCS1, SORCS2, SORCS3, SORD, SORL1, SORL1-AS1, SORT1, SOS1, SOST, SOX11, SOX12, SOX2-OT, SOX6, SP1, SP100,
SP140, SP140L, SP3, SP4, SP5, SP6, SP9, SPA17, SPACA3, SPACA5, SPACA6, SPACA9, SPAG17, SPAG4, SPAG7, SPAG9, SPART, SPART-AS1, SPAST, SPATA1, SPATA17, SPATA20, SPATA24, SPATA2L, SPATA33,
SPATA41, SPATA7, SPATC1L, SPATS2, SPATS2L, SPCS1, SPCS2, SPCS3, SPCS3-AS1, SPDYA, SPDYC, SPECC1, SPECC1-DT, SPEF2, SPEG, SPEN, SPEN-AS1, SPESP1, SPG11, SPG21, SPHK1, SPHK2, SPI1, SPIDR, SPIN1,
SPIN2A, SPIN2B, SPIN4, SPINDOC, SPINK2, SPINK4, SPINK9, SPINT1, SPINT1-AS1, SPINT2, SPIRE1, SPIRE2, SPMAP2, SPMIP1, SPMIP4, SPMIP8, SPMIP9, SPNS1, SPNS2, SPO11, SPOCD1, SPOCK1, SPOCK3, SPON2, SPOP,
SPOPL, SPOUT1, SPPL2A, SPPL3, SPR, SPRED1, SPRED2, SPRED3, SPRING1, SPRTN, SPRY1, SPRY2, SPRY4, SPRYD3, SPRYD4, SPSB1, SPSB3, SPSB4, SPTAN1, SPTB, SPTBN1, SPTBN4, SPTBN5, SPTLC2, SPTY2D1,
SQLE, SQLE-DT, SQSTM1, SRA1, SRBD1, SRC, SRCAP, SRCAP-AS1, SRCIN1, SRD5A1, SRD5A3-AS1, SREBF1, SREBF2, SREK1, SREK1IP1, SRF, SRFBP1, SRGAP1, SRGAP2, SRGAP2B, SRGAP2C, SRGAP3, SRGAP3-AS2, SRI, SRM,
SRP14, SRP14-DT, SRP54, SRP72, SRP9, SRPK1, SRPK2, SRPK3, SRPRA, SRPRB, SRPX2, SRR, SRRD, SRRM1, SRRM2, SRRM2-AS1, SRRM3, SRRM5, SRRT, SRSF1, SRSF10, SRSF11, SRSF2, SRSF3, SRSF4,
SRSF5, SRSF6, SRSF7, SRSF9, SRXN1, SS18, SS18L1, SS18L2, SSB, SSBP1, SSBP2, SSBP3, SSBP3P5, SSBP4, SSC4D, SSC5D, SSH1, SSH2, SSNA1, SSPN-AS1, SSR1, SSR3, SSR4, SSR4P1, SSRP1,
SSTR1, SSTR3, SSTR5, SSTR5-AS1, SSU72, SSU72-AS1, SSU72P1, SSX2IP, ST13, ST3GAL1, ST3GAL2, ST3GAL3, ST3GAL4, ST3GAL5, ST3GAL6, ST6GAL1, ST6GALNAC1, ST6GALNAC2, ST6GALNAC3, ST6GALNAC4, ST6GALNAC6, ST7-AS1, ST7-OT4, ST8SIA5, ST8SIA5-DT,
STAB1, STAG1, STAG1-DT, STAG3, STAG3L1, STAG3L3, STAG3L4, STAG3L5P, STAM, STAM-DT, STAMBP, STAP1, STAP2, STAR, STARD10, STARD13, STARD3, STARD3NL, STARD7, STARD8, STARD9, STAT1, STAT2, STAT3, STAT4-AS1,
STAT5A, STAT5B, STAT6, STAU2, STAU2-AS1, STC2, STEAP1, STEAP2, STEAP2-AS1, STEEP1, STIL, STIM1, STIM1-AS1, STIM2, STIM2-AS1, STIMATE, STIMATE-MUSTN1, STING1, STIP1, STK10, STK11, STK11IP, STK16, STK17A, STK17B,
STK25, STK26, STK3, STK32B, STK32C, STK33, STK35, STK38L, STK4, STK4-DT, STK40, STKLD1, STMN1, STMN3, STMP1, STN1, STOM, STOML1, STOML2, STON2, STPG1, STPG3-AS1, STRA6, STRADA, STRADB,
STRBP, STRIP2, STRN, STRN4, STT3A, STT3A-AS1, STT3B, STUB1, STUB1-DT, STUM, STX10, STX11, STX12, STX16, STX16-NPEPL1, STX18, STX18-AS1, STX1A, STX2, STX3, STX4, STX6, STX7, STX8, STXBP1,
STXBP3, STXBP4, STXBP5, STXBP5-AS1, STXBP6, STYK1, STYXL1, SUB1, SUCLA2, SUCLG2, SUCLG2-DT, SUCO, SUDS3, SUGCT, SUGP2, SUGT1, SUGT1-DT, SUGT1P1, SUGT1P3, SUGT1P4-STRA6LP, SUGT1P4-STRA6LP-CCDC180, SULF1, SULF2, SULT1A2, SULT2B1,
SULT4A1, SULT6B1, SUMF2, SUMO1, SUMO2, SUMO3, SUN1, SUN2, SUN3, SUN5, SUOX, SUPT16H, SUPT3H, SUPT4H1, SUPT5H, SUPT6H, SUPT7L, SUPV3L1, SURF1, SURF2, SURF4, SUSD1, SUSD3, SUSD4, SUSD6,
SUV39H1, SUV39H2, SUZ12, SV2A, SV2B, SVBP, SVIL, SVIL-AS1, SVOP, SWI5, SWSAP1, SYAP1, SYBU, SYCE1, SYCE1L, SYCE2, SYCE3, SYCN, SYCP2, SYCP2L, SYDE2, SYF2, SYK, SYMPK, SYN1,
SYN3, SYNC, SYNCRIP, SYNE1, SYNE2, SYNE3-AS1, SYNE4, SYNGAP1, SYNGR1, SYNGR2, SYNGR3, SYNGR4, SYNJ1, SYNJ2, SYNM, SYNPO, SYNPO2, SYNPO2L, SYNPO2L-AS1, SYNRG, SYP, SYPL1, SYPL2, SYS1, SYS1-DBNDD2,
SYT1, SYT11, SYT12, SYT14, SYT16, SYT17, SYT2, SYT3, SYT5, SYT6, SYT7, SYT8, SYT9-AS1, SYTL1, SYTL2, SYTL3, SYVN1, SZRD1, SZT2, TAB1, TAB2, TACC1, TACC2, TACC3, TACO1,
TACR1, TACR2, TACSTD2, TADA1, TADA2A, TADA2B, TADA3, TAF1, TAF10, TAF11, TAF12, TAF13, TAF15, TAF1A, TAF1B, TAF1C, TAF1D, TAF2, TAF3, TAF4, TAF4B, TAF5L, TAF6, TAF6L, TAF8,
TAF9, TAFA2, TAFAZZIN, TAGAP, TAGAP-AS1, TAGLN, TAGLN2, TAL1, TALDO1, TAMALIN, TAMM41, TANAR, TANC1, TANGO2, TANGO6, TANK, TAOK1, TAOK2, TAOK3, TAP1, TAP2, TAPBP, TAPT1, TAPT1-AS1, TARBP1,
TARBP2, TARDBP, TARID, TARS2, TARS3, TAS1R1, TAS2R1, TAS2R43, TAS2R50, TASOR, TASOR2, TASP1, TATDN1, TATDN2, TATDN2P1, TATDN3, TAX1BP1-AS1, TAX1BP3, TBC1D1, TBC1D10A, TBC1D10B, TBC1D10C, TBC1D12, TBC1D13, TBC1D14,
TBC1D15, TBC1D16, TBC1D17, TBC1D19, TBC1D20, TBC1D22A, TBC1D22B, TBC1D24, TBC1D25, TBC1D2B, TBC1D30, TBC1D31, TBC1D32, TBC1D3P1-DHX40P1, TBC1D4, TBC1D5, TBC1D8, TBC1D8-AS1, TBC1D9, TBC1D9B, TBCA, TBCB, TBCC, TBCCD1, TBCD,
TBCEL, TBCK, TBILA, TBK1, TBKBP1, TBL1X, TBL1XR1, TBL2, TBL3, TBP, TBPL2, TBX1, TBX10, TBX15, TBX18, TBX2, TBX22, TBX3, TBX4, TBX5-AS1, TBX6, TBXAS1, TCAIM, TCAM1P, TCEA1,
TCEA2, TCEAL1, TCEAL2, TCEAL3, TCEAL4, TCEAL5, TCEAL7, TCEAL8, TCEAL9, TCEANC, TCERG1, TCF12, TCF19, TCF25, TCF3, TCF4, TCF7, TCF7L1, TCF7L2, TCFL5, TCHP, TCIRG1, TCN2, TCOF1, TCP1,
TCP11, TCP11L1, TCP11L2, TCTA, TCTN1, TCTN3, TDG, TDH, TDH-AS1, TDO2, TDP1, TDP2, TDRD10, TDRD3, TDRD7, TDRKH, TDRKH-AS1, TEAD1, TEAD2, TEAD3, TEAD4, TEC, TECPR1, TECPR2, TECR,
TECRP2, TEDC1, TEDC2-AS1, TEF, TEFM, TEKT1, TEKT3, TELO2, Telomerase-vert, TEN1-CDK3, TENM3, TENM4, TENT2, TENT4A, TENT4B, TENT5A, TENT5B, TEPSIN, TERB1, TERB2, TERC, TERF2, TERLR1, TERT, TES,
TESK1, TESMIN, TESPA1, TET2, TET3, TEX10, TEX13C, TEX13D, TEX14, TEX2, TEX22, TEX26-AS2, TEX261, TEX264, TEX28, TEX30, TEX35, TEX41, TEX48, TEX53, TF, TFAM, TFAP4, TFB1M, TFB2M,
TFCP2, TFDP1, TFDP2, TFE3, TFEB, TFG, TFPI2, TFPT, TFR2, TFRC, TG, TGFB1, TGFB2, TGFB3, TGFBI, TGFBR1, TGFBR2, TGFBR3, TGIF1, TGIF2, TGIF2-RAB5IF, TGILR, TGM1, TGM2, TGM5,
TGOLN2, TGS1, TH2LCRR, THADA, THAP10, THAP11, THAP12, THAP2, THAP3P1, THAP4, THAP5, THAP6, THAP7, THAP7-AS1, THAP8, THAP9-AS1, THBS2, THBS3, THBS3-AS1, THBS4, THEM4, THEM6, THNSL1, THOC1, THOC2,
THOC5, THOC6, THOC7, THOP1, THRA, THRAP3, THRAP3P1, THRB, THSD1, THSD4, THTPA, THUMPD1, THUMPD2, THUMPD3, THUMPD3-AS1, TIA1, TIAL1, TIAM1, TIAM1-AS1, TICAM1, TIFA, TIGAR, TIGD1, TIGD2, TIGD3,
TIGD4, TIGD5, TIGD6, TIGD7, TIMCC, TIMELESS, TIMM10, TIMM10B, TIMM13, TIMM17A, TIMM17B, TIMM21, TIMM22, TIMM23, TIMM23B, TIMM29, TIMM44, TIMM50, TIMM8A, TIMM8B, TIMM9, TIMMDC1, TIMP1, TIMP3, TINAGL1,
TINF2, TIPARP, TIPE1, TIPIN, TIPRL, TIRAP-AS1, TJAP1, TJP1, TJP2, TJP3, TK1, TK2, TKFC, TKT, TKTL1, TKTL2, TLCD1, TLCD3A, TLCD3B, TLCD4, TLCD4-RWDD3, TLCD5, TLE1, TLE1-DT, TLE2,
TLE3, TLE4, TLE5, TLE6, TLK1, TLK2, TLK2P1, TLL1, TLL2, TLN1, TLN2, TLR1, TLR10, TLR5, TLR6, TM2D1, TM2D2, TM2D3, TM4SF19, TM4SF4, TM7SF2, TM7SF3, TM9SF1, TM9SF2, TM9SF3,
TM9SF4, TMA16, TMA7, TMBIM1, TMBIM4, TMBIM6, TMC4, TMC5-AS1, TMC6, TMC7, TMC8, TMCC1, TMCC1-DT, TMCC2, TMCC3, TMCO1, TMCO4, TMCO6, TMED1, TMED10, TMED2, TMED3, TMED4, TMED5, TMED7,
TMED7-TICAM2, TMED9, TMEFF2, TMEM101, TMEM105, TMEM106A, TMEM106B, TMEM106C, TMEM109-DT, TMEM11, TMEM11-DT, TMEM115, TMEM116, TMEM117, TMEM120A, TMEM120B, TMEM121, TMEM123, TMEM123-DT, TMEM126A, TMEM126B, TMEM127, TMEM128, TMEM129, TMEM130,
TMEM131, TMEM131L, TMEM132A, TMEM132B, TMEM132D-AS1, TMEM132E, TMEM134, TMEM135, TMEM138, TMEM140, TMEM143, TMEM144, TMEM145, TMEM147, TMEM147-AS1, TMEM14A, TMEM14B, TMEM14B-DT, TMEM14C, TMEM150A, TMEM150C, TMEM154, TMEM158, TMEM161A, TMEM161B,
TMEM161B-DT, TMEM164, TMEM165, TMEM167B, TMEM167B-DT, TMEM168, TMEM169, TMEM170A, TMEM170B, TMEM171, TMEM175, TMEM176A, TMEM176B, TMEM177, TMEM178B, TMEM179, TMEM179B, TMEM18, TMEM18-DT, TMEM181, TMEM182, TMEM183A, TMEM184A, TMEM184B, TMEM184C,
TMEM185A, TMEM186, TMEM187, TMEM191A, TMEM198, TMEM198B, TMEM201, TMEM203, TMEM204, TMEM208, TMEM212, TMEM214, TMEM216, TMEM217, TMEM219, TMEM220, TMEM220-AS1, TMEM222, TMEM223, TMEM225B, TMEM229B, TMEM230, TMEM232, TMEM235, TMEM237,
TMEM240, TMEM242, TMEM243, TMEM245, TMEM248, TMEM25, TMEM250, TMEM256, TMEM258, TMEM259, TMEM260, TMEM263, TMEM263-DT, TMEM266, TMEM266-AS1, TMEM267, TMEM268, TMEM273, TMEM277P, TMEM30A-DT, TMEM35B, TMEM37, TMEM38A, TMEM38B, TMEM39A,
TMEM39B, TMEM41A, TMEM41B, TMEM42, TMEM43, TMEM44, TMEM45A, TMEM50A, TMEM50B, TMEM51-AS2, TMEM53, TMEM54, TMEM62, TMEM63A, TMEM64, TMEM65, TMEM67, TMEM68, TMEM69, TMEM70, TMEM71, TMEM79, TMEM80, TMEM82, TMEM86A,
TMEM87A, TMEM87B, TMEM9, TMEM91, TMEM92, TMEM97, TMLHE, TMOD1, TMOD3, TMPO, TMPO-AS1, TMPPE, TMPRSS3, TMPRSS4, TMPRSS6, TMPRSS9, TMSB10, TMSB15B, TMSB4X, TMSB4XP3, TMSB4Y, TMTC1, TMTC2, TMTC3, TMUB1,
TMUB2, TMX1, TMX3, TMX4, TNC, TNFAIP1, TNFAIP2, TNFAIP3, TNFAIP8, TNFRSF10A, TNFRSF10A-DT, TNFRSF10B, TNFRSF10C, TNFRSF10D, TNFRSF11B, TNFRSF12A, TNFRSF13C, TNFRSF14, TNFRSF17, TNFRSF19, TNFRSF1A, TNFRSF1B, TNFRSF21, TNFRSF25, TNFRSF4,
TNFRSF6B, TNFRSF8, TNFSF13, TNFSF14, TNFSF8, TNIK, TNIP1, TNIP2, TNK1, TNK2, TNKS, TNKS2, TNKS2-DT, TNNI2, TNNT1, TNNT3, TNPO1, TNPO2, TNPO3, TNRC18, TNRC6A, TNRC6B, TNRC6C, TNRC6C-AS1, TNS1,
TNS2-AS1, TNS3, TNS4, TNXB, TOB1, TOB2, TOGARAM1, TOLLIP, TOLLIP-DT, TOM1, TOM1L1, TOM1L2, TOMM20, TOMM20L, TOMM22, TOMM34, TOMM40, TOMM5, TOMM6, TOMM7, TOMM70, TONSL, TOP1, TOP1MT, TOP2A,
TOP2B, TOP3A, TOP3B, TOP6BL, TOPBP1, TOPORS, TOR1A, TOR1AIP1, TOR1AIP2, TOR1B, TOR2A, TOR3A, TOR4A, TOX, TOX-DT, TOX2, TOX4, TP53, TP53BP1, TP53BP2, TP53I11, TP53I13, TP53INP1, TP53INP2, TP53TG5,
TP73, TPBG, TPBGL, TPCN1, TPD52, TPD52L1, TPD52L2, TPGS1, TPGS2, TPH2, TPI1, TPI1P2, TPK1, TPM1, TPM2, TPM3, TPM3P9, TPM4, TPMT, TPP1, TPP2, TPPP3, TPR, TPRA1, TPRG1L,
TPRN, TPSG1, TPST1, TPST2, TPT1, TPTEP1, TRA2A, TRA2B, TRABD, TRABD-AS1, TRABD2B, TRADD, TRAF1, TRAF2, TRAF3, TRAF3IP2, TRAF3IP2-AS1, TRAF3IP3, TRAF4, TRAF5, TRAF6, TRAF7, TRAJ11, TRAJ12, TRAJ27,
TRAJ28, TRAJ35, TRAJ47, TRAJ49, TRAJ50, TRAJ57, TRAJ7, TRAK1, TRAK2, TRAM1, TRAM2, TRAM2-AS1, TRANK1, TRAP1, TRAPPC1, TRAPPC10, TRAPPC11, TRAPPC12, TRAPPC14, TRAPPC2, TRAPPC2B, TRAPPC2L, TRAPPC3, TRAPPC4, TRAPPC5,
TRAPPC6A, TRAPPC6B, TRAPPC8, TRAPPC9, TRAV32, TRAV6, TRBV30, TRBV7-9, TRCG1P, TRCR1, TRDJ3, TRDMT1, TRERF1, TREX1, TREX2, TRG-AS1, TRGV1, TRGV3, TRGV4, TRGV5, TRGV7, TRGVB, TRHDE, TRIAP1, TRIB1,
TRIB2, TRIB3, TRIDDENT, TRIM11, TRIM13, TRIM14, TRIM2, TRIM22, TRIM24, TRIM25, TRIM26, TRIM27, TRIM28, TRIM29, TRIM31, TRIM32, TRIM33, TRIM34, TRIM35, TRIM36, TRIM37, TRIM39, TRIM4, TRIM40, TRIM41,
TRIM44, TRIM46, TRIM47, TRIM5, TRIM50, TRIM51, TRIM52, TRIM55, TRIM58, TRIM6, TRIM6-TRIM34, TRIM62, TRIM65, TRIM69, TRIM7, TRIM71, TRIM8, TRIM9, TRIO, TRIOBP, TRIP10, TRIP11, TRIP12, TRIP13, TRIP4,
TRIP6, TRIR, TRIT1, TRMT1, TRMT10A, TRMT10B, TRMT10C, TRMT112, TRMT13, TRMT2A, TRMT44, TRMT5, TRMT6, TRMT61A, TRMT61B, TRMU, TRNAU1AP, TRNP1, TRNT1, TRPC1, TRPC3, TRPC4, TRPC4AP, TRPC6P5, TRPC6P9,
TRPM2, TRPM4, TRPM7, TRPM8, TRPT1, TRPV1, TRPV2, TRPV3, TRRAP, TRUB2, TSACC, TSC1, TSC2, TSC22D1, TSC22D2, TSC22D3, TSC22D4, TSEN15, TSEN2, TSEN34, TSEN54, TSFM, TSGA10, TSHR, TSHZ2,
TSHZ3, TSIX, TSKU, TSKU-AS1, TSLIG1, TSLIG2, TSLIG3B, TSLIG3C, TSLP, TSN, TSNARE1, TSNAXIP1, TSPAN1, TSPAN10, TSPAN11, TSPAN12, TSPAN14, TSPAN15, TSPAN17, TSPAN18, TSPAN19, TSPAN31, TSPAN33, TSPAN4, TSPAN5,
TSPAN7, TSPEAR-AS1, TSPOAP1, TSPOAP1-AS1, TSPYL2, TSPYL4, TSR1, TSR2, TSR3, TSSC4, TSSK3, TSSK6, TST, TSTD2, TTBK1, TTC1, TTC12, TTC12-DT, TTC13, TTC16, TTC17, TTC19, TTC21A, TTC21B, TTC22,
TTC23, TTC27, TTC28, TTC28-AS1, TTC3, TTC31, TTC32, TTC33, TTC34, TTC36-AS1, TTC38, TTC39A, TTC39C, TTC39C-AS1, TTC4, TTC41P, TTC5, TTC6, TTC7A, TTC7B, TTC9C, TTF1, TTF2, TTI1, TTI2,
TTK, TTL, TTLL1, TTLL11, TTLL12, TTLL13, TTLL3, TTLL4, TTLL5, TTLL7, TTLL9, TTPAL, TTYH1, TTYH2, TTYH3, TUB, TUBA1A, TUBA1B, TUBA1C, TUBA3FP, TUBA4A, TUBA8, TUBAL3, TUBAP11, TUBB,
TUBB2A, TUBB3, TUBB3P1, TUBB4A, TUBB4B, TUBB6, TUBB8P11, TUBD1, TUBE1, TUBG1, TUBGCP2, TUBGCP3, TUBGCP5, TUBGCP6, TUFM, TUFT1, TULP1, TULP3, TULP4, TUSC2, TUT1, TUT4, TUT7, TVP23A, TVP23B,
TWF1, TWF2, TWF2-DT, TWIST1, TWNK, TWSG1, TXLNA, TXLNB, TXLNG, TXN, TXN2, TXNDC11, TXNDC12, TXNDC15, TXNDC16, TXNDC17, TXNDC5, TXNDC9, TXNIP, TXNL1, TXNL4A, TXNRD1, TXNRD2, TXNRD3, TYK2,
TYMP, TYMS, TYRO3, TYSND1, TYW5, TZMP1, U2AF2, U2SURP, U2SURP-AS1, U47924.1, U62317.1, U62631.1, UACA, UAP1, UAP1L1, UBA1, UBA2, UBA3, UBA52, UBA6, UBA6-DT, UBAC1, UBAC2, UBAC2-AS1, UBALD1,
UBAP1, UBAP2, UBAP2L, UBASH3A, UBASH3B, UBB, UBBP4, UBC, UBE2A, UBE2B, UBE2D1, UBE2D2, UBE2D3, UBE2D4, UBE2E1, UBE2E2, UBE2E2-DT, UBE2E3, UBE2F, UBE2F-SCLY, UBE2G1, UBE2G2, UBE2H, UBE2I, UBE2I-AS1,
UBE2J1, UBE2K, UBE2L3, UBE2L5, UBE2M, UBE2N, UBE2O, UBE2Q1, UBE2Q2, UBE2Q2P1, UBE2Q2P12, UBE2Q2P13, UBE2Q2P6, UBE2R2, UBE2S, UBE2U, UBE2V1, UBE2V1P4, UBE2V1P6, UBE2V2, UBE2W, UBE2Z, UBE3A, UBE3B, UBE3C,
UBE3D, UBE4A, UBE4B, UBFD1, UBIAD1, UBL3, UBL4A, UBL5, UBL7, UBL7-DT, UBN1, UBN2, UBOX5, UBP1, UBQLN1, UBQLN1-AS1, UBQLN2, UBQLN4, UBR2, UBR4, UBR5, UBR7, UBTD1, UBTD2, UBTF,
UBXN1, UBXN10, UBXN11, UBXN2A, UBXN2B, UBXN4, UBXN6, UBXN7, UBXN8, UCHL1, UCHL1-DT, UCHL3, UCHL5, UCKL1, UCN, UCN2, UCP2, UCP3, UFC1, UFD1, UFD1-AS1, UFL1, UFM1, UFSP1, UFSP2,
UGCG, UGDH, UGDH-AS1, UGGT1, UGP2, UGT1A7, UGT3A2, UGT8, UHMK1, UHRF1, UHRF2, UIMC1, ULBP1, ULBP2, ULBP3, ULK1, ULK2, ULK3, ULK4, UMODL1, UMPS, UNC119, UNC13A, UNC13B, UNC13D,
UNC45A, UNC50, UNC5B-AS1, UNC79, UNC80, UNC93B1, UNK, UNKL, UNKL-AS1, UPB1, UPF1, UPF2, UPF3A, UPK1A, UPK2, UPK3A, UPP1, UPP2, UPRT, UQCC1, UQCC3, UQCC4, UQCC5, UQCC6, UQCRC1,
UQCRC2, UQCRFS1-DT, UQCRH, UQCRQ, URAHP, URB2, URGCP, URGCP-MRPS24, URI1, UROD, UROS, USB1, USF1, USF2, USF3, USH1G, USHBP1, USO1, USP1, USP10, USP11, USP12, USP13, USP14, USP15,
USP19, USP2, USP2-AS1, USP20, USP22, USP24, USP25, USP28, USP3, USP3-AS1, USP30, USP31, USP32, USP33, USP34, USP34-DT, USP35, USP36, USP37, USP38, USP38-DT, USP39, USP4, USP40, USP41P,
USP42, USP44, USP46, USP46-DT, USP47, USP48, USP49, USP53, USP54, USP6, USP6NL, USP7, USP7P1, USP8, USP9X, USPL1, UST, UTP11, UTP14A, UTP15, UTP18, UTP20, UTP25, UTP3, UTP4,
UTP6, UTRN, UTS2B, UVRAG, UVSSA, UXS1, VAC14, VAMP1, VAMP2, VAMP4, VAMP7, VAMP8, VANGL1, VANGL2, VAPA, VAPB, VARS1, VARS2, VASH2, VASN, VASP, VAT1, Vault-3, VAV1, VAV2,
VCAM1, VCF1, VCF2, VCL, VCP, VCPIP1, VCPKMT, VDAC1, VDAC1P13, VDAC2, VDR, VEGFA, VEGFC, VEPH1, VESTAR, VEZF1, VEZT, VGF, VGLL2, VGLL3, VGLL4, VHL, VIL1, VILL, VIM,
VIM-AS1, VIPAS39, VKORC1, VLDLR, VLDLR-AS1, VMA12, VMA21, VMA22, VMAC, VMP1, VN1R4, VNN1, VOPP1, VPS11, VPS13A, VPS13A-AS1, VPS13B, VPS13B-DT, VPS13C, VPS13D, VPS16, VPS18, VPS25, VPS26A, VPS26B,
VPS26BP1, VPS26C, VPS28, VPS29, VPS33A, VPS35L, VPS36, VPS37A, VPS37B, VPS37C, VPS37D, VPS39, VPS41, VPS45, VPS4A, VPS4B, VPS50, VPS51, VPS51P1, VPS52, VPS53, VPS54, VPS72, VPS8, VPS9D1,
VRK2, VRK3, VSIG1, VSIG10, VSIG10L, VSIR, VSTM4, VTA1, VTI1B, VTN, VTRNA1-1, VTRNA1-2, VTRNA1-3, VTRNA2-1, VWA1, VWA3A, VWA5B1, VWA5B2, VWA7, VWA8, VWA8-AS1, VWDE, VXN, WAC, WAPL,
WAPL-DT, WARS1, WARS2, WARS2-AS1, WAS, WASF1, WASF2, WASH3P, WASHC2A, WASHC2C, WASHC2FP, WASHC3, WASHC4, WASHC5, WASL, WASL-DT, WBP2, WBP4, WDCP, WDFY1, WDFY2, WDFY4, WDHD1, WDPCP, WDR1,
WDR11, WDR11-DT, WDR17, WDR18, WDR20, WDR24, WDR25, WDR26, WDR27, WDR31, WDR33, WDR36, WDR37, WDR38, WDR4, WDR41, WDR43, WDR44, WDR45, WDR45B, WDR46, WDR47, WDR5, WDR53, WDR54,
WDR55, WDR59, WDR5B, WDR6, WDR62, WDR7, WDR70, WDR73, WDR74, WDR75, WDR76, WDR77, WDR81, WDR82, WDR83, WDR86, WDR86-AS1, WDR87, WDR87BP, WDR89, WDR90, WDR91, WDR93, WDR97, WDSUB1,
WDTC1, WEE1, WEE2-AS1, WFDC3, WFIKKN1, WFIKKN2, WFS1, WHAMM, WHR1, WHRN, WHSC1L2P, WIPF1, WIPI1, WIPI2, WIZ, WNK1, WNK2, WNK3, WNK4, WNT1, WNT10A, WNT10B, WNT11, WNT2B, WNT3,
WNT4, WNT5A, WNT5B, WNT9A, WNT9B, WRAP53, WRNIP1, WSB1, WSB2, WTAP, WTIP, WWC2-AS1, WWC3, WWP1, WWP2, WWTR1, XBP1, XIAPP1, XIRP1, XIST, XKR4-AS1, XKR8, XKR9, XNDC1N, XPA,
XPC, XPNPEP1, XPNPEP3, XPO1, XPO4, XPO5, XPO6, XPO7, XPOT, XPOTP1, XPR1, XRCC1, XRCC2, XRCC3, XRCC6, XRN1, XRN2, XRRA1, XTBD1, XXYLT1, XXYLT1-AS2, XYLB, XYLT1, XYLT2, YAE1,
YAE1-DT, YAF2, YAP1, YARS1, YBX1, YBX3, YDJC, YES1, YIF1B, YIPF2, YIPF3, YIPF4, YIPF5, YIPF6, YJU2, YJU2B, YKT6, YME1L1, YOD1, YPEL1, YPEL2, YPEL3, YPEL3-DT, YPEL4, YPEL5,
YTHDC1, YTHDC2, YTHDF1, YTHDF3, YWHAB, YWHAE, YWHAG, YWHAH, YWHAH-AS1, YWHAQ, YWHAZ, YY1, YY1AP1, Y_RNA, Z69720.1, Z82244.2, Z83851.2, Z93930.2, Z94721.1, Z95114.4, Z97192.3, Z97205.2, Z97653.1, Z98752.4, Z99572.1,
Z99774.1, Z99943.1, ZAP70, ZAR1L, ZBED1, ZBED3, ZBED3-AS1, ZBED4, ZBED6, ZBP1, ZBTB1, ZBTB10, ZBTB11, ZBTB11-AS1, ZBTB12, ZBTB14, ZBTB17, ZBTB18, ZBTB2, ZBTB20, ZBTB20-AS1, ZBTB21, ZBTB22, ZBTB24, ZBTB25,
ZBTB33, ZBTB34, ZBTB35, ZBTB37, ZBTB38, ZBTB4, ZBTB40, ZBTB41, ZBTB42, ZBTB43, ZBTB44, ZBTB44-DT, ZBTB45, ZBTB48, ZBTB49, ZBTB7A, ZBTB7B, ZBTB9, ZC2HC1A, ZC2HC1C, ZC3H10, ZC3H11A, ZC3H12A, ZC3H12B, ZC3H12C,
ZC3H12D, ZC3H14, ZC3H15, ZC3H18, ZC3H3, ZC3H4, ZC3H6, ZC3H7A, ZC3H7B, ZC3HAV1L, ZCCHC2, ZCCHC24, ZCCHC4, ZCCHC7, ZCCHC8, ZCCHC9, ZCRB1, ZCWPW1, ZCWPW2, ZDHHC11, ZDHHC13, ZDHHC14, ZDHHC15, ZDHHC16, ZDHHC17,
ZDHHC18, ZDHHC2, ZDHHC20P1, ZDHHC21, ZDHHC23, ZDHHC3, ZDHHC4, ZDHHC5, ZDHHC7, ZDHHC8, ZDHHC8BP, ZDHHC9, ZEB1, ZEB1-AS1, ZEB2, ZEB2-AS1, ZER1, ZFAND2B, ZFAND3, ZFAND3-DT, ZFAND4, ZFAND5, ZFAND6, ZFAS1, ZFAT,
ZFC3H1, ZFHX2, ZFP1, ZFP14, ZFP2, ZFP28, ZFP28-DT, ZFP30, ZFP36, ZFP36L1, ZFP36L2, ZFP42, ZFP62, ZFP64, ZFP69, ZFP69B, ZFP82, ZFP91, ZFPL1, ZFPM1, ZFPM2, ZFR, ZFR2, ZFTA, ZFTRAF1,
ZFX, ZFX-AS1, ZFYVE1, ZFYVE16, ZFYVE21, ZFYVE26, ZFYVE27, ZFYVE28, ZFYVE9, ZGPAT, ZHX1, ZHX1-C8orf76, ZHX3, ZIK1, ZKSCAN1, ZKSCAN2, ZKSCAN2-DT, ZKSCAN3, ZKSCAN4, ZKSCAN5, ZKSCAN7, ZKSCAN7P1, ZKSCAN8, ZMAT1, ZMAT3,
ZMAT4, ZMIZ1, ZMIZ1-AS1, ZMIZ2, ZMPSTE24, ZMYM1, ZMYM3, ZMYM4, ZMYM5, ZMYM6, ZMYND11, ZMYND12, ZMYND15, ZMYND19, ZMYND8, ZNF10, ZNF106, ZNF12, ZNF132, ZNF134, ZNF138, ZNF14, ZNF140, ZNF141, ZNF143,
ZNF143-AS1, ZNF146, ZNF148, ZNF16, ZNF160, ZNF165, ZNF174, ZNF175, ZNF177, ZNF18, ZNF180, ZNF181, ZNF182, ZNF185, ZNF19, ZNF195, ZNF2, ZNF202, ZNF205, ZNF207, ZNF212, ZNF213, ZNF213-AS1, ZNF217, ZNF219,
ZNF22-AS1, ZNF221, ZNF222, ZNF224, ZNF225, ZNF225-AS1, ZNF226, ZNF227, ZNF23, ZNF230, ZNF230-DT, ZNF232-AS1, ZNF236, ZNF236-DT, ZNF24, ZNF248, ZNF25, ZNF25-DT, ZNF250, ZNF251, ZNF252P, ZNF252P-AS1, ZNF256, ZNF26, ZNF260,
ZNF263, ZNF266, ZNF271P, ZNF274, ZNF276, ZNF276-AS1, ZNF277, ZNF28, ZNF280A, ZNF280B, ZNF280C, ZNF280D, ZNF282, ZNF283, ZNF286A, ZNF286B, ZNF292, ZNF295-AS1, ZNF296, ZNF3, ZNF300, ZNF300P1, ZNF304, ZNF311, ZNF316,
ZNF317, ZNF318, ZNF319, ZNF32, ZNF320, ZNF321P, ZNF322, ZNF324, ZNF324B, ZNF326, ZNF329, ZNF331, ZNF333, ZNF335, ZNF337, ZNF337-AS1, ZNF33B, ZNF341, ZNF341-AS1, ZNF347, ZNF35, ZNF350, ZNF354A, ZNF354B, ZNF354C,
ZNF358, ZNF362, ZNF37A, ZNF384, ZNF385A, ZNF385D-AS2, ZNF391, ZNF394, ZNF395, ZNF397, ZNF398, ZNF407-AS1, ZNF408, ZNF41, ZNF410, ZNF414, ZNF417, ZNF419, ZNF420, ZNF425, ZNF426, ZNF428, ZNF429, ZNF431, ZNF438,
ZNF440, ZNF441, ZNF445, ZNF446, ZNF451, ZNF460, ZNF460-AS1, ZNF461, ZNF462, ZNF468, ZNF470, ZNF470-DT, ZNF473, ZNF473-AS1, ZNF48, ZNF480, ZNF483, ZNF484, ZNF485, ZNF487, ZNF490, ZNF491, ZNF496, ZNF500, ZNF501,
ZNF503, ZNF503-AS2, ZNF507, ZNF510, ZNF511, ZNF511-PRAP1, ZNF512, ZNF513, ZNF514, ZNF516, ZNF516-AS1, ZNF516-DT, ZNF517, ZNF518A, ZNF518B, ZNF521, ZNF524, ZNF525, ZNF526, ZNF529, ZNF529-AS1, ZNF532, ZNF536, ZNF540, ZNF541,
ZNF542P, ZNF543, ZNF544, ZNF547, ZNF549, ZNF550, ZNF552, ZNF554, ZNF555, ZNF557, ZNF559, ZNF559-ZNF177, ZNF563, ZNF564, ZNF566-AS1, ZNF568, ZNF57, ZNF571, ZNF571-AS1, ZNF574, ZNF575, ZNF576, ZNF577, ZNF580, ZNF581,
ZNF582, ZNF582-DT, ZNF584, ZNF585B, ZNF586, ZNF587, ZNF587B, ZNF589, ZNF592, ZNF593, ZNF594, ZNF594-DT, ZNF596, ZNF598, ZNF599, ZNF600, ZNF605, ZNF607, ZNF608, ZNF609, ZNF613, ZNF620, ZNF621, ZNF622, ZNF623,
ZNF627, ZNF628, ZNF638, ZNF639, ZNF641, ZNF644, ZNF646, ZNF649-AS1, ZNF652, ZNF652-AS1, ZNF653, ZNF654, ZNF664, ZNF665, ZNF667, ZNF667-AS1, ZNF668, ZNF669, ZNF672, ZNF674, ZNF674-AS1, ZNF675, ZNF678, ZNF687, ZNF687-AS1,
ZNF689, ZNF692, ZNF692-DT, ZNF696, ZNF697, ZNF7, ZNF70, ZNF700, ZNF703, ZNF706, ZNF709, ZNF71, ZNF710, ZNF710-AS1, ZNF711, ZNF713, ZNF717, ZNF721, ZNF726, ZNF736, ZNF737, ZNF740, ZNF746, ZNF747, ZNF747-DT,
ZNF75A, ZNF76, ZNF761, ZNF764, ZNF765, ZNF766, ZNF767P, ZNF768, ZNF770, ZNF771, ZNF773, ZNF775, ZNF778, ZNF778-DT, ZNF780B, ZNF781, ZNF782, ZNF783, ZNF785, ZNF786, ZNF787, ZNF789, ZNF790, ZNF790-AS1, ZNF791,
ZNF792, ZNF8, ZNF8-DT, ZNF8-ERVK3-1, ZNF800, ZNF808, ZNF81, ZNF813, ZNF814, ZNF816, ZNF816-ZNF321P, ZNF821, ZNF823, ZNF827, ZNF829, ZNF831, ZNF836, ZNF839, ZNF84, ZNF84-DT, ZNF843, ZNF844, ZNF845, ZNF850, ZNF850-DT,
ZNF852, ZNF860, ZNF865, ZNF890P, ZNF891, ZNF892, ZNF90, ZNF92, ZNF93, ZNFX1, ZNHIT1, ZNHIT3, ZNRD2, ZNRF1, ZNRF2, ZNRF3, ZNRF3-AS1, ZP1, ZP3, ZPBP2, ZRANB2-DT, ZRANB3, ZSCAN12, ZSCAN16-AS1, ZSCAN18,
ZSCAN2, ZSCAN20, ZSCAN22, ZSCAN30, ZSCAN31, ZSCAN32, ZSCAN5A, ZSCAN9, ZSWIM3, ZSWIM4, ZSWIM5, ZSWIM6, ZSWIM7, ZSWIM8, ZSWIM9, ZW10, ZXDC, ZYG11A, ZYG11B, ZYX, ZZEF1, ZZZ3
